# adrenal cortex zone

Organism: Mus musculus
Source: Alliance of Genome Resources curated wild-type expression
Aspect: anatomical structure

Genes expressed here (1):
- Tspo (translocator protein): (TS28, immunohistochemistry) PMID:32099945

Further genes annotated to more specific terms (16):
Adh1, Adh4, Adh7, Aldh1a1, Axl, Erbb2, Lipa, Map7, Mki67, Ndrg2, Pde11a, Pde2a, Phpt1, Polk, Sparc, Thbs2

Identifier: EMAPA:35113
Parent terms: part of adrenal cortex
Child terms with annotated genes: adrenal gland zona fasciculata (12); adrenal gland zona glomerulosa (7); adrenal gland zona reticularis (8)
